Organism: Homo sapiens
Source: Alliance of Genome Resources disease annotations
Evidence codes: IAGP association of genotype and phenotype; IEA electronic annotation

Associated genes (1):
- PTPA (protein phosphatase 2 phosphatase activator): implicated via orthology, IEA based on Ptpa (Dme) | implicated, IAGP

Disease: Parkinson's disease 25
An early-onset Parkinson's disease characterized by mild to moderately impaired intellectual development that has material basis in homozygous or compound heterozygous mutation in the PTPA gene on chromosome 9q34.11.
Identifier: DOID:0070486
Synonyms: autosomal recessive early-onset Parkinson disease 25 with impaired intellectual development; PARK25
Parent terms: is a autosomal recessive disease; is a early-onset Parkinson's disease; is a intellectual disability
